cellular response to raffinose
Mus musculus, Gene Ontology annotations

Any process that results in a change in state or activity of a cell (in terms of movement, secretion, enzyme production, gene expression, etc.) as a result of a raffinose stimulus.

Identifier: GO:0097403
Parent terms: is a cellular response to carbohydrate stimulus; is a response to raffinose
Aspect: biological process
Evidence codes: IDA direct assay; IEA electronic annotation

Genes annotated directly (3):
- Fbp1 (fructose bisphosphatase 1): involved in, IEA
- Pck1 (phosphoenolpyruvate carboxykinase 1, cytosolic): involved in, IEA
- Zfp36l1 (zinc finger protein 36, C3H type-like 1): involved in, IDA PMID:24700863
